# Coffin-Siris syndrome

Organism: Homo sapiens
Source: Enrichr library Rare Diseases GeneRIF Gene Lists
Set type: genes associated with a disease
Resource: https://www.ncbi.nlm.nih.gov/gene/about-generif

Genes (14):
SMARCA2 ANKRD11 PHF6 ARID2 SOX11 CHD4 ARID1B UBE3B SMARCE1 ARID1A SMARCB1 FBXO28 ADNP SMARCA4
